Organism: Homo sapiens
Source: Alliance of Genome Resources disease annotations
Evidence codes: IAGP association of genotype and phenotype

Associated genes (1):
- PEX12 (peroxisomal biogenesis factor 12): implicated, IAGP

Disease: peroxisome biogenesis disorder 3A
A Zellweger syndrome that has material basis in homozygous or compound heterozygous mutation in the PEX12 gene on chromosome 17.
Identifier: DOID:0080478
Synonyms: PBD3A; peroxisome biogenesis disorder 3A (Zellweger)
Parent terms: is a peroxisomal biogenesis disorder; is a Zellweger syndrome
